Phenotype: EEG with photoparoxysmal response
Species: Homo sapiens
Database: Human Phenotype Ontology gene annotations
Description: EEG abnormalities (epileptiform discharges) evoked by flashing lights or black and white striped patterns.
Identifier: HP:0010852
Synonyms: Photoparoxysmal response on EEG
Parent terms: is a EEG abnormality

Genes with this phenotype in their diseases (7):
- SAMD12 (sterile alpha motif domain containing 12): epilepsy, familial adult myoclonic, 1 (OMIM:601068)
- SHQ1 (SHQ1, H/ACA ribonucleoprotein assembly factor): neurodevelopmental disorder with dystonia and seizures (OMIM:619922, 1/2)
- GABRA1 (gamma-aminobutyric acid type A receptor subunit alpha1): developmental and epileptic encephalopathy, 19 (OMIM:615744, 1/3)
- MARCHF6 (membrane associated ring-CH-type finger 6): familial adult myoclonic epilepsy 3 (OMIM:613608)
- CERS1 (ceramide synthase 1): progressive myoclonic epilepsy type 8 (OMIM:616230, 2/4)
- STARD7 (StAR related lipid transfer domain containing 7): epilepsy, familial adult myoclonic, 2 (OMIM:607876)
- FBXO28 (F-box protein 28): developmental and epileptic encephalopathy 100 (OMIM:619777, 1/1)
